# TFCP2L1 (transcription factor CP2 like 1)

Organism: Homo sapiens
Source: ChEA3 tissue library, cervix
Content: genes co-expressed with the factor in samples of this tissue

Co-expressed genes (300):
KRT6B, ABTB3, GJB6, SH3BP1, CDH1, ANO1, SERPINA3, PRSS8, RIPK4, KRT6A, SMOC2, CARD11, WFDC2, CYP4F11, GPR15LG, SPINT1, DSC3, CTNNBIP1, GJB5, MAL2, RAPGEF5, LAD1, FOXD1, CCND2, OVOL1,
NGFR, ZNF625, KRT5, PLCH2, FAM110A, CLCA3P, SCEL, FHOD3, NECTIN1, IVL, TMPRSS11E, FOXA2, TMEM265, ANKRD65, KRT6C, DGKA, PAX8, NEXMIF, CALM1, BHLHE22, ZNF256, DSC2, LCN2, MALL, PER3,
RAMP2, PKP1, COCH, TACSTD2, PLA2G4F, ATP8B1, RAB27B, GPR68, FABP5P7, EFNB1, ZNF718, THSD1, EHHADH, ZNF525, ZNF415, BMS1P10, NWD2, RAPGEF3, ENTPD3, CSNK1A1, GJB4, FUT3, SPRR1A, CXorf49, CXorf49B,
GAS6, MICAL2, LY6D, PDLIM4, GNA15, SDC1, SERPINA5, ERVMER34-1, ATP13A4, MAX, ZNF185, P2RY1, RNASE7, HOXA1, VWA2, MYO5B, FRMD4A, IFFO2, SMURF1, LSP1, TRH, CD82, TUBBP5, DSG3, CSNK2A1,
MDFI, PRSS3, LINC00431, IL36G, TMEM171, HSD17B3, SCNN1B, ZNF702P, TMEM125, INAVA, SEMA7A, CERS6, RAB25, KRT13, IRF6, FGF11, RCAN3, HAS2, SMURF2, SFN, EHF, IGHV3-66, EMP1, USP31, MAOA,
AKR1E2, TPSD1, BLCAP, STX6, CTSG, IGHG4, CCND1, GNPNAT1, ZDHHC20, GJB3, JAG1, AFAP1L2, GRHL3, GRHL2, NEURL1B, MUC6, MGAT2, PLXNA2, PCDHA12, GJB2, ANKRD6, GJB1, TGM1, LRATD1, ANKEF1,
ZNF410, PEAR1, ETS1, MOCS1, RP11-255H23.2, SHROOM2, RP11-618P13.1, MAP9, RHCG, AC027612.6, ALDH1A3, CTD-2583A14.9, ANXA8L1, PCGF3, SRC, LTF, F11R, ELK3, CREB1, SLC6A1, ZNF699, PRKAG2, SH3BGRL2, TP63, VWF,
EPN3, SCNN1A, ARL2BP, ARK2N, NLRP3P1, ECSCR, ROBO4, PRSS22, RNF152, EPB41L5, LRRC10B, PROM2, NXPH3, VSTM2L, ANKRD40, ANXA8, NALCN, P2RY2, FAM91A1, ABCA12, LRRC8A, SERPINB12, HOMER2, PSMF1, PLPPR5,
RP11-794P6.2, SLC28A3, UBE2D2, MACC1, CT62, HOXB4, CBLC, RP11-423H2.1, A2ML1, IGLJ2, TNFRSF6B, ZNF883, PTPN1, TTC9, PLVAP, TJP2, CDH3, TNC, IGHJ3, KIAA1549L, DLL1, PXN, TMBIM1, MUC5AC, SALL3,
SOWAHB, ZNF137P, C3orf38, OGFRL1, ZNF736, RPL7L1P1, ZNF649, IKZF2, CA10, TTC6, CDC50B, ITGA6, ATP10D, HOXA3, SPINT2, RGMB, KDF1, IDS, MESTP1, PGAP4, MARK1, PLD5, BICD2, NCK2, FAT2,
ST14, INPP4B, LRRC8C, HDAC9, MNAT1, ZNF845, GUCY1A1, PLA2G4E, SDCBP2, IGKV1-17, ANKRD20A10P, PTHLH, LRRC8B, HMGN2P36, SYNJ2BP-COX16, SLC2A9, GPAT2, GPN1, CLCA4, EPHA1, RGS12, CRISPLD1, MED27, BASP1P1, C1orf116,
KLK12, FDPSP7, ASIC2, SLFN13, VWA1, KRT78, MICALL1, INPP5A, MAPK13, HOXA4, IGHV3-75, RP11-402P6.12, RNF19B, TMEM256-PLSCR3, CHFR, CDC42EP3, TRBV7-2, LAMB3, MTSS1, BCL2L1, RAB43, BPIFB1, MUC21, STARD5, RP11-548K12.8
